Gene list: Positive Regulation of Vascular Endothelial Cell Proliferation (GO:1905564)
Species: Homo sapiens
Database: Enrichr library GO Biological Process 2026
Set type: genes annotated to a Gene Ontology biological process
Resource: http://www.geneontology.org/

Genes (12):
- ITGA4 (integrin subunit alpha 4)
- AKT3 (AKT serine/threonine kinase 3)
- SIRT6 (sirtuin 6)
- PLCG1 (phospholipase C gamma 1)
- PDPK1 (3-phosphoinositide dependent protein kinase 1)
- MDK (midkine)
- ADAM17 (ADAM metallopeptidase domain 17)
- SP1 (Sp1 transcription factor)
- APLN (apelin)
- FGF2 (fibroblast growth factor 2)
- FGFR1 (fibroblast growth factor receptor 1)
- HMGB1 (high mobility group box 1)
